# regulation of cytoskeleton organization (GO:0051493)

Organism: Caenorhabditis elegans
Source: WormEnrichr library GO Biological Process AutoRIF Predicted zscore
Set type: genes predicted for the term from their co-expression with genes already linked to it

Genes (200):
aat-3, aex-3, afd-1, ajm-1, alg-1, apa-2, attf-4, B0198.3, blmp-1, C06B8.7, C09F9.2, cam-1, cbp-1, cdh-1, cdh-3, cdh-4, cdh-5, cdh-9, ced-11, cfi-1, chd-3, chd-7, clc-8, clec-78, cls-3,
cnt-2, coh-1, col-99, crb-1, csk-1, cst-2, D2005.6, daf-8, ddr-1, ddr-2, deb-1, dep-1, dex-1, dgn-1, dip-2, dlg-1, dnbp-1, dnj-27, dpy-21, dpy-22, dpy-27, dre-1, dys-1, eat-20, ebax-1,
egl-19, egl-30, elks-1, emb-9, ephx-1, epi-1, eps-8, F10G8.8, F21C10.7, F26A10.2, F39C12.1, F46H5.4, F53B3.5, fasn-1, fln-2, fmi-1, fmil-1, frm-5.1, gck-4, gei-4, gei-8, gldi-9, gogo-1, gpb-1, grdn-1,
grh-1, H11E01.3, hbl-1, hda-4, hecd-1, hlb-1, hmr-1, hrpr-1, hsp-3, hum-4, hum-6, igcm-1, igcm-3, jac-1, jmjd-3.1, K09F5.6, klc-2, lam-1, lam-2, ldb-1, let-2, let-413, let-526, let-805, lgl-1,
lin-14, lin-17, lin-59, lrch-1, lrk-1, lrp-2, mab-20, madd-2, magi-1, mca-3, mig-10, mig-15, mig-38, mig-6, mtm-5, myrf-2, ncam-1, nhr-119, nid-1, nlr-1, noah-1, noah-2, nsy-1, osg-1, par-1,
pezo-1, pkn-1, plx-1, plx-2, pqn-41, pqn-87, ptp-1, ptp-3, ptrn-1, R03H10.2, R04E5.8, R09E10.5, rbc-1, rga-9, rgl-1, rig-1, rpm-1, sax-3, sax-7, sca-1, scd-1, sdc-3, sec-16A.2, sel-2, set-16,
set-19, shn-1, slo-1, sma-1, sma-9, sor-1, spc-1, src-1, ssl-1, sup-26, sup-37, syd-2, syg-1, syg-2, T28C6.7, tag-278, ten-1, tln-1, toca-1, tol-1, ttyh-1, tub-2, uggt-1, unc-112, unc-116,
unc-33, unc-40, unc-44, unc-5, unc-51, unc-52, unc-53, unc-68, unc-70, unc-73, unc-83, vab-1, vab-10, vps-50, W03G11.4, wdfy-3, wdr-62, Y39G10AR.11, Y64G10A.7, Y75B8A.6, zag-1, zfh-2, zfp-1, ZK287.1, zoo-1
